Organism: Mus musculus
Source: Mouse Genome Informatics, Mammalian Phenotype annotations of single-gene genotypes

Genes whose perturbation gives this phenotype (12):
- Adm (adrenomedullin): Adm<tm1Hku>/Adm<tm1Hku> PMID:11602502
- Baiap2 (brain-specific angiogenesis inhibitor 1-associated protein 2): Baiap2<Gt(XG757)Byg>/Baiap2<Gt(XG757)Byg> PMID:28067313
- Clec1b (C-type lectin domain family 1, member b): Clec1b<tm1.2Arte>/Clec1b<tm1.2Arte> PMID:22186994
- F5 (coagulation factor V): F5<tm1Dgi>/F5<tm1Dgi> PMID:8900278
- Fga (fibrinogen alpha chain): Fga<tm1Jld>/Fga<tm1Jld> PMID:7649481
- Fgr (FGR proto-oncogene, Src family tyrosine kinase): Fgr<Mhdaali18>/Fgr<Mhdaali18> PMID:16964445
- Hspg2 (perlecan (heparan sulfate proteoglycan 2)): Hspg2<tm1Ref>/Hspg2<tm1Ref> PMID:10579729
- Itgb3 (integrin beta 3): Itgb3<tm1Hyn>/Itgb3<tm1Hyn> PMID:9916135
- Pdgfrb (platelet derived growth factor receptor, beta polypeptide): Pdgfrb<tm10Sor>/Pdgfrb<tm10Sor> PMID:14624252
- Ramp2 (receptor (calcitonin) activity modifying protein 2): Ramp2<tm1.1Tash>/Ramp2<tm1.1Tash> PMID:18097473
- Selp (selectin, platelet): Selp<tm1Hyn>/Selp<tm1Hyn> PMID:8608210
- Treml1 (triggering receptor expressed on myeloid cells-like 1): Treml1<tm1Mcvic>/Treml1<tm1Mcvic> PMID:19436112

Phenotype: skin hemorrhage
bleeding into the skin
Identifier: MP:0011514
Synonyms: cutaneous bleeding; cutaneous haemorrhage; cutaneous hemorrhage; skin haemorrhage
Parent terms: is a hemorrhage; is a abnormal skin physiology
